Organism: Homo sapiens
Source: Enrichr library Orphanet Augmented 2021
Set type: genes associated with a disease
Resource: http://www.orphadata.org/

Genes (101):
- GMFG (glia maturation factor gamma)
- RGS14 (regulator of G protein signaling 14)
- NCF1B (neutrophil cytosolic factor 1B (pseudogene))
- FOXO4 (forkhead box O4)
- CXorf65 (chromosome X open reading frame 65)
- MPP1 (MAGUK p55 scaffold protein 1)
- C3orf86P (chromosome 3 open reading frame 86, pseudogene)
- NCF1C (neutrophil cytosolic factor 1C (pseudogene))
- TMEM273 (transmembrane protein 273)
- OXER1 (oxoeicosanoid receptor 1)
- P2RX1 (purinergic receptor P2X 1)
- TNFRSF1B (TNF receptor superfamily member 1B)
- DPEP2 (dipeptidase 2)
- SIGLEC22P (sialic acid binding Ig like lectin 22, pseudogene)
- MICAL1 (microtubule associated monooxygenase, calponin and LIM domain containing 1)
- POU5F1P3 (POU class 5 homeobox 1 pseudogene 3)
- SH2D3C (SH2 domain containing 3C)
- ZDHHC18 (zDHHC palmitoyltransferase 18)
- INPP5D (inositol polyphosphate-5-phosphatase D)
- PPP1R18 (protein phosphatase 1 regulatory subunit 18)
- CD79B (CD79b molecule)
- CEACAM4 (CEA cell adhesion molecule 4)
- USF1 (upstream transcription factor 1)
- CD33 (CD33 molecule)
- CD300C (CD300c molecule)
- LYL1 (LYL1 basic helix-loop-helix family member)
- AIF1 (allograft inflammatory factor 1)
- PBX2 (PBX homeobox 2)
- DOK3 (docking protein 3)
- ARHGEF2 (Rho/Rac guanine nucleotide exchange factor 2)
- SH2B3 (SH2B adaptor protein 3)
- NCF4 (neutrophil cytosolic factor 4)
- STAT5A (signal transducer and activator of transcription 5A)
- C16orf86 (chromosome 16 open reading frame 86)
- FES (FES proto-oncogene, tyrosine kinase)
- TREML2 (triggering receptor expressed on myeloid cells like 2)
- DOCK2 (dedicator of cytokinesis 2)
- ADGRG3 (adhesion G protein-coupled receptor G3)
- TIPE2 (TNF alpha induced protein 8 like 2)
- NADK (NAD kinase)
- ARHGAP9 (Rho GTPase activating protein 9)
- BTK (Bruton tyrosine kinase)
- OR52K3P (olfactory receptor family 52 subfamily K member 3 pseudogene)
- DOK2 (docking protein 2)
- PIK3CD (phosphatidylinositol-4,5-bisphosphate 3-kinase catalytic subunit delta)
- HSPA7 (heat shock protein family A (Hsp70) member 7 (pseudogene))
- FAM78A (family with sequence similarity 78 member A)
- MMP25 (matrix metallopeptidase 25)
- RENBP (renin binding protein)
- MPZ (myelin protein zero)
- TRPV2 (transient receptor potential cation channel subfamily V member 2)
- RNF166 (ring finger protein 166)
- CORO1A (coronin 1A)
- PLEKHO2 (pleckstrin homology domain containing O2)
- CD300A (CD300a molecule)
- FGR (FGR proto-oncogene, Src family tyrosine kinase)
- WAS (WASP actin nucleation promoting factor)
- NINJ2 (ninjurin 2)
- ARHGAP4 (Rho GTPase activating protein 4)
- PIK3R6 (phosphoinositide-3-kinase regulatory subunit 6)
- AC018755
- LAPTM5 (lysosomal protein transmembrane 5)
- RAB44 (RAB44, member RAS oncogene family)
- KCNAB2 (potassium voltage-gated channel subfamily A regulatory beta subunit 2)
- ARRB2 (arrestin beta 2)
- PSTPIP1 (proline-serine-threonine phosphatase interacting protein 1)
- ARHGEF1 (Rho guanine nucleotide exchange factor 1)
- C10orf105 (chromosome 10 open reading frame 105)
- TLR9 (toll like receptor 9)
- CD300LB (CD300 molecule like family member b)
- GRAP (GRB2 related adaptor protein)
- ARAP1 (ArfGAP with RhoGAP domain, ankyrin repeat and PH domain 1)
- OSCAR (osteoclast associated Ig-like receptor)
- SLC17A9 (solute carrier family 17 member 9)
- C19orf38 (chromosome 19 open reading frame 38)
- SELPLG (selectin P ligand)
- SAP25 (Sin3A associated protein 25)
- SH3BP1 (SH3 domain binding protein 1)
- NRROS (negative regulator of reactive oxygen species)
- APOBR (apolipoprotein B receptor)
- SIPA1 (signal-induced proliferation-associated 1)
- IFFO1 (intermediate filament family orphan 1)
- FERMT3 (FERM domain containing kindlin 3)
- RAC2 (Rac family small GTPase 2)
- PLCB2 (phospholipase C beta 2)
- GPSM3 (G protein signaling modulator 3)
- GBGT1 (globoside alpha-1,3-N-acetylgalactosaminyltransferase 1 (FORS blood group))
- HVCN1 (hydrogen voltage gated channel 1)
- CEBPE (CCAAT enhancer binding protein epsilon)
- LIMD2 (LIM domain containing 2)
- SPI1 (Spi-1 proto-oncogene)
- SIGLEC5 (sialic acid binding Ig like lectin 5)
- GYPC (glycophorin C (Gerbich blood group))
- GNAI2 (G protein subunit alpha i2)
- PPM1F (protein phosphatase, Mg2+/Mn2+ dependent 1F)
- THEMIS2 (thymocyte selection associated family member 2)
- CACNA2D4 (calcium voltage-gated channel auxiliary subunit alpha2delta 4)
- CSF2RB (colony stimulating factor 2 receptor subunit beta)
- LY96 (lymphocyte antigen 96)
- TNFRSF8 (TNF receptor superfamily member 8)
- HCLS1 (hematopoietic cell-specific Lyn substrate 1)

Set: Autosomal dominant intermediate Charcot-Marie-Tooth disease with neuropathic pain ORPHA:324585
